# positive regulation of epidermal growth factor receptor signaling pathway

Organism: Canis lupus familiaris
Source: Gene Ontology annotations
Aspect: biological process
Evidence codes: IBA biological aspect of ancestor; IEA electronic annotation; ISS sequence or structural similarity

Any process that activates or increases the frequency, rate or extent of epidermal growth factor receptor signaling pathway activity.

Genes annotated directly (1):
- TGFB1 (transforming growth factor beta 1): acts upstream of, ISS

Genes annotated directly: involved in, IBA; IEA (6):
AFAP1L2, HIP1, HIP1R, PDE6G, PDE6H, SHKBP1

Genes annotated directly: involved in, IEA (12):
ADRA2A, AGR2, AGT, ANTXR1, CCDC88A, CNOT9, GPER1, MMP9, NEU3, RALA, RALB, SACK1B

Identifier: GO:0045742
Synonyms: positive regulation of EGF receptor signaling pathway; positive regulation of EGF receptor signalling pathway; positive regulation of EGFR signaling pathway; up regulation of epidermal growth factor receptor signaling pathway; up-regulation of epidermal growth factor receptor signaling pathway; upregulation of epidermal growth factor receptor signaling pathway
Parent terms: is a regulation of epidermal growth factor receptor signaling pathway; is a positive regulation of ERBB signaling pathway
Regulates: positively regulates epidermal growth factor receptor signaling pathway
